Organism: Mus musculus
Source: Gene Ontology annotations
Aspect: molecular function
Evidence codes: IEA electronic annotation

Genes annotated directly (1):
- Tdg (thymine DNA glycosylase): enables, IEA

GO term: G/T mismatch-specific thymine-DNA glycosylase activity
Hydrolyzes mismatched double-stranded DNA and polynucleotides, releasing free thymine and leaving an apyrimidinic (AP) site.
Identifier: GO:0141016
Parent terms: is a pyrimidine-specific mismatch base pair DNA N-glycosylase activity
